GO term: U2-type prespliceosome assembly
Species: Macaca mulatta
Database: Gene Ontology annotations
Description: The aggregation, arrangement and bonding together of a set of components to form an U2-type prespliceosome.
Identifier: GO:1903241
Synonyms: major prespliceosome assembly; major prespliceosome formation; U2-type prespliceosome formation
Parent terms: is a spliceosomal complex assembly
Aspect: biological process
Evidence codes: IBA biological aspect of ancestor; IEA electronic annotation

Genes annotated directly (5):
- DDX42 (DEAD-box helicase 42): involved in, IEA
- HTATSF1 (HIV-1 Tat specific factor 1): involved in, IBA; IEA
- SF3A1 (splicing factor 3a subunit 1): involved in, IEA
- SF3A2 (splicing factor 3a subunit 2): involved in, IBA; IEA
- SF3A3 (splicing factor 3a subunit 3): involved in, IEA
